# chloride:monoatomic cation symporter activity

Organism: Homo sapiens
Source: Harmonizome dataset GO Molecular Function Annotations 2025
Set type: molecular function
Association: gene-molecular function associations from curated gene annotations
Measurement: association by literature curation

Genes (9):
- SLC12A2 (solute carrier family 12 member 2)
- SLC12A3 (solute carrier family 12 member 3)
- SLC12A4 (solute carrier family 12 member 4)
- SLC12A5 (solute carrier family 12 member 5)
- SLC12A6 (solute carrier family 12 member 6)
- SLC12A7 (solute carrier family 12 member 7)
- SLC12A8 (solute carrier family 12 member 8)
- SLC12A9 (solute carrier family 12 member 9)
- SLC6A1 (solute carrier family 6 member 1)

Link: http://amigo.geneontology.org/amigo/term/GO:0015377
